RREB1 (ras responsive element binding protein 1)
Homo sapiens, ChEA3 tissue library, lymphatic

Content: genes co-expressed with the factor in samples of this tissue

Co-expressed genes (300):
FRK, SZT2, MYCBP2, ARID1B, TNRC6B, NOPCHAP1, RPAP2, KMT2D, VPS13D, ASH1L, CLN5, SFT2D2, INTU, KIAA1328, ATP9B, SMAD2, BLOC1S6, ARF1P2, CYB5R5, MIPOL1, CFLAR, POU5F2, ZNF471, FAM241A, USF3,
VPS13C, KMT2C, CREBBP, CCDC125, MYLK3, SMG1P3, SULT1B1, VPS13B, SMG1, SETX, EP300, DENND4A, UBR4, PLEC, FAM228B, FGF13, WDPCP, DIP2B, ACOT11, ADAMTSL3, TTC34, ZZEF1, GADL1, USP34, ZNF814,
GSTO2, POU2F1, AP000769.1, TMEM45A, MBD5, HTN3, SPG11, PHC3, TIGD1, DIDO1, IFNK, KANSL1, HECTD4, MCF2L2, PARP14, PCDHA4, TRRAP, BIRC6, C4orf36, DOCK8, ZC3H11D, ITPR1, CYSLTR1, ATM, B4GALNT2,
LINGO3, TBC1D8B, MS4A4E, JMJD1C, LRRC37A4P, ERVW-1, TLE3, DENND3, MACF1, PEAK1, MIDEAS, AGO3, BRD10, TMEM182, ORC4, ZNF652, ARID1A, ADAM32, TMEM131, ZNF506, C15orf40, CHRNG, FGD2, SRD5A1, PDE6A,
MYORG, BPTF, HNRNPA1P54, TCTN1, AC008072.1, CEP350, TMEM212, WDFY4, ZDHHC4P1, MORC4, ATXN3, ZNF233, ZNF493, ANKMY1, TTN, ZNF26, CTB-133G6.1, SLC38A9, FBXO15, ZBTB20, LCLAT1, ADAM28, CCDC169, CYP3A5, RP11-484L7.2,
SOD2, SON, LINC02898, CIITA, SHPRH, SIMC1, ZNF264, PLXNC1, SRRM2, MYO9B, ZDHHC15, SMG1P4, MICAL3, SPTLC3, PLEKHG7, ZNF407, ZMIZ1, ZNF37A, MPV17L, TRIO, GPR52, ZNF236, RP11-293A21.2, RP11-274B21.1, KRT18P57,
C2CD3, PRDX2P3, FAM47E, LRRC18, KPNA5, SPDYE16, METTL21A, SMG1P1, EFHC1, ALPK1, TBC1D5, ALMS1, BLTP1, SHISA9, UNKL, BTBD6P1, ZNF445, BNIP3P25, BNIP3P26, ZNF670-ZNF695, IQSEC1, SLC35E3, L2HGDH, SFXN2, RP11-192H23.4,
RP11-124L9.2, PIK3C2B, AKR1B15, HLA-DQA1, CLEC16A, TEX35, FP325331.1, RP11-307A17.2, ANKRD44, RP11-473O4.1, RAI1, RP11-34E5.4, COA1, INO80C, OLA1P3, ZNF160, COL19A1, MYH7B, RAB5CP1, TAS2R30, RP4-814D15.1, CDK13, TEX9, NPAP1P6, SYNE1,
NPAP1P4, ALG11, HUWE1, SIPA1L3, NOTCH1, SLC22A20P, KCNV1, RP11-848G14.5, SCAF8, NRDE2, RP1-315G1.1, CSNK1G2P1, ASTN2, ZNF75BP, STX7, PEX26, INTS6, RYKP1, ZNF415P1, CHD9, NIPBL, TMEM78, TNRC18P1, SMCHD1, PRAG1,
RP11-225N10.3, SETD1B, MAB21L2, ATP10B, NXNL2, INSR, KYNU, MDM4, DMXL1, SEMA4B, RHD, EPPK1, EFCAB3, RC3H1, TMEM14EP, ZNF37BP, C12orf76, MTRFR, AKAP13, KCNB1, RESF1, KDM5A, RP11-10O17.1, SAMD11P1, ZNF585B,
ZNF8, KDM4C, RP11-216M21.1, CHD2, SSH2, ZBTB37, KMT2A, SPECC1, ZNF782, MTCO1P51, MED13, TRAK1, PRR14L, RP11-1023L17.2, CDKL5, OR52P1, SLC60A2, EP400, FMNL3, NAV3, RAB11FIP1P1, NPIPB4, KIAA2012, ELMO1, FAM53B,
ATF7IP, RBM33, MLANA, FRYL, LHFPL5, LARP4B, PTPN2P1, RNF169, PIKFYVE, ICA1L, OR5BP1P, BRWD1, MYO9A, SYNE3, RP11-10L12.2, TVP23CP1, CCNL2P1, IQCN, RIPOR2, TLR1, C2CD2, ITSN2, FSCN2, MECP2, SLC6A20
